eukaryotic translation initiation factor 2 complex
Macaca mulatta, Gene Ontology annotations

Complex of three heterogeneous polypeptide chains, that form a ternary complex with initiator methionyl-tRNA and GTP. This ternary complex binds to free 40S subunit, which subsequently binds the 5' end of mRNA.

Identifier: GO:0005850
Synonyms: eIF-2; eIF2
Parent terms: is a protein-containing complex; part of cytoplasm
Aspect: cellular component
Evidence codes: IBA biological aspect of ancestor; IEA electronic annotation

Genes annotated directly (5):
- EIF2S3 (eukaryotic translation initiation factor 2 subunit gamma): part of, IBA
- EIF2A (eukaryotic translation initiation factor 2A): part of, IEA; IBA
- EIF2S2 (eukaryotic translation initiation factor 2 subunit beta): part of, IEA; IBA
- EIF2S1 (eukaryotic translation initiation factor 2 subunit alpha): part of, IBA; IEA
- A0A1D5Q7H3: part of, IBA
